# abnormal protein localization to centromere during mitotic metaphase

Organism: Schizosaccharomyces pombe
Source: PomBase single-locus phenotype annotations

A cell phenotype observed in the vegetative growth phase of the life cycle in which the localization of a protein to the centromere of a chromosome is abnormal during metaphase of the mitotic cell cycle.

Genes whose perturbation gives this phenotype (1):
- cdc2 (cyclin-dependent protein kinase Cdk1/Cdc2): cdc2-as (amino_acid_mutation, Not assayed or wild type, microscopy) PMID:25375240

Further genes annotated to more specific terms (4):
- pds5 (sister chromatid cohesion factor Pds5)
- sgo2 (shugoshin Sgo2)
- spc7 (outer kinetochore KNL network protein, KNL-1 family member, blinkin, Spc7)
- hrk1 (haspin-like kinase Hrk1)

Identifier: FYPO:0006175
Synonyms: abnormal protein localisation to centromere during mitotic metaphase; abnormal protein localisation to chromosome, centromeric region during mitotic metaphase; abnormal protein localization to centromere during metaphase during vegetative growth; abnormal protein localization to chromosome, centric region during mitotic metaphase; abnormal protein localization to chromosome, centromeric region during mitotic metaphase
Parent terms: is a abnormal protein localization to centromere during vegetative growth
Child terms with annotated genes: decreased protein localization to centromere during mitotic metaphase (4)
